# paranodal junction maintenance (GO:1990227)

Organism: Mus musculus
Source: miEAA, GO Annotations indirect mature

microRNAs (2):
mmu-miR-541-5p, mmu-miR-15a-5p
